Disease: Combined pituitary hormone deficiencies, genetic forms
Species: Homo sapiens
Database: Orphanet rare diseases and associated genes
Description: Congenital hypopituitarism is characterized by multiple pituitary hormone deficiency, including somatotroph, thyrotroph, lactotroph, corticotroph or gonadotroph deficiencies. Congenital hypopituitarism is rare compared with the high incidence of hypopituitarism induced by pituitary adenomas, transsphenoidal surgery or radiotherapy.
Identifier: ORPHA:95494
Parent terms: is a Non-acquired combined pituitary hormone deficiencies without extrapituitary malformations; is a Endocrinopathy with congenital hypogonadotropic hypogonadism as a major feature

Associated genes (7):
- GLI2 (GLI family zinc finger 2): disease-causing germline mutation(s), PMID:20685856
- PROP1 (PROP paired-like homeobox 1): disease-causing germline mutation(s), PMID:9462743
- POU1F1 (POU class 1 homeobox 1): disease-causing germline mutation(s), PMID:15670191
- LHX4 (LIM homeobox 4): disease-causing germline mutation(s) (loss of function), PMID:25871839
- OTX2 (orthodenticle homeobox 2): disease-causing germline mutation(s), PMID:18728160
- FOXA2 (forkhead box A2): disease-causing germline mutation(s), PMID:30414530
- HESX1 (HESX homeobox 1): disease-causing germline mutation(s), PMID:14561704
